# 6,7-dihydropteridine reductase activity

Organism: Escherichia coli K-12
Source: Gene Ontology annotations
Aspect: molecular function
Evidence codes: IDA direct assay; IEA electronic annotation

Catalysis of the reaction: NAD(P)+ + 5,6,7,8-tetrahydropteridine = NAD(P)H + H+ + 6,7-dihydropteridine.

Genes annotated directly (1):
- nfsB (NAD(P)H-dependent nitroreductase NfsB): enables, IDA PMID:3060113; IEA

Identifier: GO:0004155
Synonyms: dihydropteridine reductase activity
Parent terms: is a oxidoreductase activity, acting on the CH-NH group of donors, NAD or NADP as acceptor
